GO term: cellular response to oxidative stress
Species: Sus scrofa
Database: Gene Ontology annotations
Description: Any process that results in a change in state or activity of a cell (in terms of movement, secretion, enzyme production, gene expression, etc.) as a result of oxidative stress, a state often resulting from exposure to high levels of reactive oxygen species, e.g. superoxide anions, hydrogen peroxide (H2O2), and hydroxyl radicals.
Identifier: GO:0034599
Parent terms: is a response to oxidative stress; is a cellular response to chemical stress
Child terms with annotated genes: cellular response to reactive oxygen species (52); cellular response to hydroperoxide (2); oxidative stress-induced premature senescence (2)
Aspect: biological process
Evidence codes: IBA biological aspect of ancestor; IEA electronic annotation; ISS sequence or structural similarity

Genes annotated directly (6):
- FOXO1 (forkhead box O1): involved in, ISS
- KEAP1 (kelch like ECH associated protein 1): involved in, ISS; IEA
- NFE2L2 (NFE2 like bZIP transcription factor 2): involved in, IBA; IEA
- PPARGC1A (PPARG coactivator 1 alpha): involved in, ISS
- PPIA (peptidylprolyl isomerase A): involved in, ISS; IEA
- PRDX5 (peroxiredoxin 5): involved in, IEA; IBA

Genes annotated directly: involved in, IEA (44):
ABL1, ABL2, ARNT, ATF2, ATF4, ATP13A2, BRF2, CHCHD2, CUL1, CUL3, EDNRA, EIF2S1, ERMP1, ETV5, FBXO31, FOXO3, HIF1A, HTRA2, LONP1, LRRK2, PINK1, PNPT1, PRKAA1, PRKAA2, PYCR1,
PYCR2, PYROXD1, RAD52, RBX1, SELENOS, SESN2, SETX, SIRT2, SLC25A24, SLC4A11, SNCA, SOD2, STK24, STK26, STX2, STX4, TMEM161A, VKORC1L1, VRK2

Genes annotated directly: involved in, IBA (13):
MSRA, TXNRD1, GPX8, GPX3, FANCC, GPX4, SRXN1, GPX5, GSR, GPX7, GPX6, GPX1, TXNRD2

Further genes annotated to more specific terms (50):
ERCC6L2, GPR37L1, CCS, CYP1B1, PDK2, PPEF2, GPR37, SOD3, HDAC6, CYGB, AQP1, RELA, MB, FABP1, RIPK1, ADPRS, TNFAIP3, ANKZF1, ZNF580, MT3, TRPA1, APOA4, PPIF, NET1, SOD1,
FXN, AMBP, PJVK, OSER1, ATM, DAPK1, PEX12, EDN1, PLA2R1, MMP3, CRYGD, MGST1, PDCD10, IL6, TRPM2, ROMO1, WNT16, FER, TET1, MAPK13, SRC, MAP3K5, PRDX2, RIPK3, CAT
